PMC3922160 F9
Homo sapiens, Enrichr library PFOCR Pathways 2023

Study: PMC3922160
Set type: genes read from a pathway figure of a published paper
Resource: https://pfocr.wikipathways.org/

Genes (10):
- STAT1 (signal transducer and activator of transcription 1)
- CD86 (CD86 molecule)
- HBA-X
- CD4 (CD4 molecule)
- HBZ (hemoglobin subunit zeta)
- CD19 (CD19 molecule)
- FOXP3 (forkhead box P3)
- CD80 (CD80 molecule)
- IRF1 (interferon regulatory factor 1)
- REL (REL proto-oncogene, NF-kB subunit)
